Transcription factor: WRKY28 (AT4G18170) (part 3 of 4)
Species: Arabidopsis thaliana
Database: AGRIS AtRegNet

DAP-seq targets, PMID 27203113, continued:
AT1G40104, EIL3, AT4G08330, MYB122, ACA.l, AT5G10890, AT1G59725, ROC7, AT3G59260, TCP20, SWN, AT1G62110, AGD2, AT4G12735, AT2G33140, AT1G02813, RIP2, SUE4, SHR, AT5G66930, AT5G58784, AT2G07180, AT5G59410, CEP1, AT1G26470,
AT2G02205, AT5G41020, AT3G44760, ZIP5, AT4G22290, AT5G05100, AT5G40590, PUP1, CYP709B1, AT1G27690, AT1G15450, ROC1, PRXCA, AT4G38900, AT5G49780, AT1G72530, AT4G32970, NRPB4, AT1G50180, AT1G78915, USPL1, AT1G70740, BPC3, AT3G15420, AT1G65130,
AT1G69170, AT5G51220, AT2G29310, MYB119, SUS6, AAE7, GN, AT3G07230, AT4G37620, AT5G63087, TRFL10, AT1G63920, AT2G23950, AtATG18a, AT3G32925, MYB92, emb1997, AT3G29033, AT5G60710, LBD22, AT1G06260, CYP79B3, WRKY71, CUC3, TPPI,
AT4G33810, AT1G19830, AT4G09480, AT3G46310, AT1G07580, AT1G61105, AT4G14280, GLR2.7, GATA27, BSK1, AT4G22030, AT4G34180, HCF164, UVH3, AT5G47600, AT3G58910, AT1G49000, AT3G16555, ADSS, NGA1, ADT4, AT5G45640, AT4G39280, AT3G21080, PSK1,
AT4G35170, AT2G36860, AT2G01130, AT5G62900, AT1G68552, AT3G28850, AT2G33780, FER, AT5G67411, AT3G03590, AT5G65380, FUS6, AT1G09600, AT5G53588, ABCC3, AT1G74330, AT2G39910, AT3G13430, BAG1, AT1G51910, PGLCT, AT5G09880, OXA1L, KAN2, AT1G70810,
EXPA23, AT4G19930, AT4G16765, BSK9, ABCB22, AT1G18700, AT1G78850, AT1G27220, PLP4, EML1, ANAC026, APD1, AT3G07440, AT5G53840, AT3G23470, AT5G54130, AT2G45220, NPY5, AT5G26830, AT2G36325, UGT72B3, AT2G34210, BIN2, AT3G58640, AT4G12210,
AT1G25390, AT4G34400, GRXS13, AT1G28510, AT5G45190, ECA2, AT1G66090, AT5G09876, AT1G23830, AT3G26561, NRPB2, AT1G64625, AT4G09100, AT1G60380, AT4G17900, LCR42, SDG4, AT5G65980, AT4G05060, NAS1, FH8, MYB45, AR401, AT4G28260, MAPKKK14,
AT5G38220, AT1G36445, AT5G37790, AT1G70360, SWEET7, AT1G49140, AT1G12070, CIPK8, AT1G15140, CYP71A13, AT1G61910, AT2G22610, AHL20, MYB55, AT2G33850, DGL, AT5G44220, HB-7, AT3G47040, AT3G27220, AT5G10278, AT1G15800, AT4G25090, QRT2, SCL14,
LOS4, BSK5, AT3G55050, AT3G53990, AT2G43141, COPT2, AT2G43890, AT1G80540, GulLO4, AT4G17670, SEH, AT2G31540, MP, AT3G01230, AT4G08540, AT5G60680, AT3G32435, AT5G25040, AT1G75717, AT2G04110, ACLA-2, AT3G54200, AT5G35555, AT5G27970, AT3G59455,
CUL1, AT5G54460, AT1G35780, AACT1, AT5G39205, AT5G60022, MIR156c, AT3G16330, PEX11B, KINESIN-12B, AT5G47730, AT4G33080, AT3G12545, AT3G04330, AT2G22460, AT4G20470, AT4G19460, SAP5, AT5G61950, AT5G13810, AT3G27880, AT5G02450, EXO70H5, AT2G13623, PUB26,
AT5G60980, CARA, MUM4, AT1G71870, AT3G58240, AT1G72460, AT2G20950, AT3G08920, AT2G19572, AT3G05860, AT1G66235, AT4G23090, CIPK12, AT3G22510, AT3G22540, AT4G32480, MLP34, PKL, AT3G55860, SCN1, AT1G12380, RPH1, AT1G59970, AT5G47390, DELTA-TIP,
AT5G07322, GRL, AT3G43520, AT3G43020, AT3G01880, AT4G08490, MPK17, PAL3, AT3G29760, AT3G29773, AT1G07560, AT3G48460, DML2, IDD12, HTA11, AT1G54460, ASG3, AT1G26690, AT1G18382, RSY3, UKL2, AT5G26770, BHLH32, COS1, AT4G32924,
AT3G29635, AT1G76120, RLP33, GTE2, PUB8, AT3G19250, ABCE1, CAX11, AT1G10340, AT2G24480, WRKY38, MCA2, AT5G53540, CPK23, AT2G14843, CIPK16, AT2G36440, NIC1, AT5G49420, AT2G06020, AT3G62240, AT3G01380, AT1G59660, AT5G56460, NET1D,
AT3G51530, PI-4KBETA2, ADF3, EMB2799, MYB13, CSLD2, CDPK2, AT5G56070, AT4G00356, CRK27, YSL2, AT4G02250, GRIK2, NAC025, AT3G01620, PDR2, AT4G13330, TIP2, AT3G09960, AT2G14710, AT2G40745, AT3G46770, AT2G06770, AT5G62610, AT1G31370,
IPT5, UBP2, AT5G46780, VAMP727, AT3G43890, AT1G09360, CEF, AT5G22860, SK41, AT4G14920, NUDT5, 5PTASE13, AT5G58090, AT2G34740, AT3G49560, OFP12, LOH1, AT4G27300, GBF1, AT5G55970, AT3G51350, AT4G26483, AT5G14710, AT1G29250, AT1G14549,
RLP35, AT4G32820, AT5G45210, AT2G39160, AT2G23700, AT2G18370, CRF11, AT3G12835, AT1G18960, AT1G70200, AT3G14830, ZTL, SAG21, AT4G22785, MIR319a, AT3G29643, AT5G14510, AT1G70581, PA2, AT3G51660, CYP71B2, SMT2, AT4G33130, GA2OX6, AT5G60520,
ET2, AT5G26620, AT4G10430, HGO, AT5G64030, AT3G33530, AT4G32630, AT5G61550, RBP47A, SUS1, BXL1, LSM6A, AT1G49570, WRKY17, TBL2, DD18, AT4G12750, AT2G47890, AT1G04150, AT5G37732, AT2G33845, AT3G06142, AT1G22420, AT5G26320, AT1G11950,
AT5G42220, AT5G51790, CAT1, CCD1, AT3G09580, AT1G64500, AT4G07944, AT3G15090, AT3G15480, MC5, AT4G24550, AT4G22760, SPL10, ASG1, SULTR3;2, HVA22C, AT4G18930, AT4G39760, AT3G19360, AT5G38600, AT1G03730, AT2G17723, AT2G04300, AT1G77890, AT3G05340,
AT2G15815, TPK4, AT1G26130, PUCHI, AT1G08315, ZAT6, AT5G37210, AT1G26771, AT1G66345, AT4G24710, AT4G11550, AT1G09995, AT1G59550, AT5G38840, AT5G48110, AT4G00300, UXS5, AT1G69150, AT3G01930, AT4G22370, PPH, AT3G50990, AT3G05570, AT3G29187, AT2G27310,
AT5G20852, AT5G13030, PEN3, PR-1-LIKE, AT5G59500, AT4G16500, AT2G36695, AT1G26940, AT4G36660, AT1G03982, AGP5, ESP, AT4G30670, AT1G35740, AT4G30900, RLP32, AT3G10930, ALAAT2, GLR1.4, GalAK, AT4G17480, AT4G33440, GH9B6, AT2G46150, AT1G27890,
XYL1, SWEET3, AT1G45211, AT2G41090, AMY1, RTFL12, XTH4, AT5G44290, NIP4;2, AT5G12470, AT3G45330, AT3G28640, 3xHMG-box2, ECA3, AT2G39530, CPSF160, AT5G19172, AT3G59290, AT2G32710, AT1G61260, APG9, AT5G31804, AT3G60690, AT3G50200, PDE340,
AT3G07700, KU70, AT5G18730, VPS54, AT4G33040, AT4G13968, AT3G53250, MYB51, AT2G04033, NADK1, AT3G48195, AT1G77910, AT3G04140, AT5G05840, RPP4, AT4G19630, AT3G52490, AT4G26830, AT2G37290, AT4G00895, CYCD3;3, AT1G20030, SOL1, AT1G48390, AT5G59330,
AT1G72760, BRU6, BRG3, RLP46, AT3G53235, emb2410, AT4G20006, NF-YA2, AT2G04080, AT5G62570, AT1G72190, AT1G28250, AT4G10895, PRR1, AT5G39870, HVA22K, HS1, AT1G52530, ATL63, ACS1, AT4G23080, WRKY72, SC3, PAB7, IRX12,
AT4G34450, ARPN, PIP5K3, AT3G52460, AT5G25420, AT5G42635, MIR414, AT5G06610, AT1G79160, AT2G19090, GHS1, AT5G50740, AT5G33285, AT3G54520, AT3G51950, AT5G57181, CYCH;1, AT1G17340, AT1G01540, TDX, FAD6, AT2G28540, TEJ, AT1G67050, AT2G37880,
AT1G69526, SUP, AT2G24530, AT2G03240, AT4G08691, AT5G59170, AT5G56800, AT2G02795, AT5G06450, UBP11, ABCA3, AT3G47410, iqd15, AT3G48237, AT3G46360, AT1G11185, ADR1, AT3G07030, AT3G61300, AT5G09461, AT1G73970, AT5G55320, RAD50, SDR2, AT3G43850,
AT2G40995, MYB93, RALFL21, AT3G61670, AT1G53380, AT3G56930, IQD25, AT1G50410, GH9B10, PP2C52, AT4G31130, AT2G47370, AT1G28007, emb2746, SEC6, ATRER1C1, AT3G32135, AT1G79570, AT3G13160, AT1G22030, AT5G65920, AT1G70630, GH9B11, WRKY19, DRD1,
AT5G59670, AT1G70720, DMS3, AT3G30280, DIR6, AT4G08580, AT5G67510, AT2G24791, AT5G14720, AT1G06020, MES12, AT1G62305, AT5G43755, GAD2, ZIP1, CYP71B30P, AT5G55350, GDU3, AT1G50970, AT5G03320, CLE17, AT3G30170, AT4G12870, cpHsc70-2, AT4G13970,
AT5G02230, PSB29, AT4G37235, AT1G63860, MRN1, PUP15, AT3G01060, AT1G35990, Prx37, CNGC14, NIT2, AT1G17940, AT5G28550, ASE1, AT5G67630, CAF2, TPC1, AT4G00580, AT3G32964, ICK6, MIR393a, AT1G72120, AT4G10780, ORC1B, NiaP,
AT4G01610, AT4G22758, DIN4, AT2G23171, AT1G32190, BGLU25, AT3G13882, GOS12, AKN2, AT5G67350, MYB107, DUO1, AT1G74610, GolS3, AT5G60160, RFO1, AT2G30310, cPT1, AT5G17730, AT4G22990, AT3G28580, LHT7, ATSMC2, AT2G24510, AT4G32390,
RR24, AT5G24620, AT3G33555, AT5G38710, MIR869, WOX14, AT5G43420, AT5G02550, AT1G69030, scpl18, AT5G25640, AT3G45390, AT4G18900, AT2G06922, AT5G16900, AT4G06599, KT1, AT5G52580, AT3G25640, AT1G50830, nPAP, PROPEP1, AT1G45229, AT1G30800, SIGA,
AT3G29340, CINV1, AT2G06810, AT4G27280, FPS1, UCL1, AT1G56423, AT1G52540, EXO70H2, AT5G03010, AT1G14180, PHL1, AT1G31380, AT3G19000, AT3G13610, STT3A, MYB62, PPa4, SDH4, AT5G02615, UGT78D2, AT5G46645, MYB17, AT3G50160, AT1G31550,
NUDX15, AT4G24060, GALS3, ATR2, ACL5, PCR1, ALDH11A3, AT1G14200, BLH4, AT2G41760, AT2G22060, RTL2, AT1G26100, CKA1, RPL23AB, AT1G67328, AT5G60320, AT4G27270, AT1G71015, GSA2, AT5G06990, PDIL1-2, KEU, AT1G69660, MED10A,
ARF4, AT1G74070, AT5G11360, AT4G27120, AT5G42610, ADC1, PPX2, AT3G21320, AT4G00905, scpl33, AT5G23510, AT1G18485, AT1G45248, ERF7, LCR23, RPSAb, AT1G13830, AT1G22200, PHT1;8, AT1G12500, AT4G26550, AT2G02610, GATA15, AT3G29970, AT2G15345,
AT5G10770, AT3G28610, AT4G24290, AT5G15120, AT3G28900, KCR2, TZP, AT3G52765, AT2G46662, DAR3, AT4G33870, AT5G14130, AT3G18773, AT1G11050, RAP2.9, AT2G17033, RAV2, AT1G62510, AT1G78170, WVD2, AT3G54460, AT4G33160, FYD, LBD35, UMAMIT45,
KLCR3, AT3G19310, HB21, AT1G77820, AT4G34660, AT1G67025, SEF, AT4G14740, AT4G22285, MOM, MIOX4, RGP1, AT1G61480, AT5G30490, AGL6, AT1G26300, AT1G77650, AT1G30700, AT4G17150, WRKY35, AT1G11210, AT4G31985, AXL, AT1G69420, AT1G32763,
UGT72E1, AT2G07740, AT1G33420, AT5G64710, NIMIN-2, AT3G30840, AT2G30780, AT2G19730, OFP2, AT5G47190, FAS1, CHY1, AT4G11230, AT1G23850, AT4G23760, AT5G12450, IQD1, GSTU10, AT2G28620, AT4G35165, AT1G62490, SPP1, FRS4, RPP1, AT4G24530,
KAT1, AT1G50100, GA2, AT1G77145, AT5G44720, AT1G66860, AT5G43410, RLP29, AT4G12100, ckl4, MED8, AT5G57340, AT1G24068, PPC2, AT1G67635, FUT8, SOBIR1, SCL13, AT2G24285, CIP7, AT3G45910, AT2G28755, CuAO1, AT1G35430, AT1G62422,
ABCG25, AT2G01600, BOP1, AT3G07025, AT5G46260, ICK5, CRF2, AT5G53030, MIR158a, ATHAL3B, AT5G55040, ROXY2, TRM23, PMT5, RTM1, AT1G02810, AT3G24518, AT2G18690, AT5G25930, CYP71B4, AT5G22850, CLE44, AT4G26960, AT1G65720, SCP2,
AT2G38255, AT3G50860, AT1G75590, AT3G02960, MIR399f, AT1G56080, PHV, AT2G22802, AT2G16535, AT5G08505, CW7, TET4, UVI4, AT5G63680, EMB2296, CYP79A3P, AT5G25820, TOE3, TTA1, AT3G03828, ZCF37, MYB73, MYB42, AZI1, FAB1A,
AT3G02160, GSTT1, AT3G04990, AT5G63930, IGMT2, EXLA3, BSK7, AT1G44020, AT1G61620, ICK3, LBD9, WAKL4, AT3G61840, AT5G46130, STP1, UGT88A1, AT4G25510, AT1G27180, AT3G08960, AT4G30150, AT3G24230, AT4G38215, AT3G54925, AT1G02391, AT2G38465,
AT2G04865, AT1G15630, AT3G12900, AT3G52520, AT5G54148, ACA7, CLE6, PKP-BETA1, AT1G50603, CHX20, AT3G05220, AT5G44050, AT2G06025, EIF3G2, HAI1, AT3G47210, AT4G21450, MEB2, AT3G01830, AT4G40020, AT2G32220, UGT73B5, PSBQ-2, AT4G23050, AT3G60110,
PUM25, AT1G24010, AT1G35210, RUG1, AT5G22820, TPS12, MGT7, IMPA-1, MIR407, ARL2, AT1G07200, AT2G22880, PRK, AT5G57000, UBQ9, AT2G26865, TPR1, MAP65-7, AT2G44370, BPS1, HB5, AT2G14830, AT2G04070, CLE11, AT5G20610,
HB26, LZF1, VHA-E3, AT4G04547, GGPS4, AT5G57910, PGGT-I, XTH29, ATPC1, AT4G09560, AT3G06630, CYP705A6, CWINV5, MAX2, AAT1, AT3G26490, PLC5, ETG1, WRKY47, AT1G57720, AT1G63295, PA200, RSW10, GLL22, MEE62,
AT4G19220, AT5G50360, AT2G38550, TRM11, AT5MAT, SERK4, EDA21, ARIA, IDD11, AT2G14870, MIR158b, ACS8, AT3G01326, AT5G60530, AT1G11060, AT3G15120, IAA2, GSTU14, PUM6, AT1G05136, LCR6, AT1G49590, PSRP3/1, LOH2, AT3G23870,
AT1G80030, CPK31, AT3G28490, AT1G11240, AT1G30720, AT3G50350, AT5G09711, ABCG24, AT5G66800, AT5G47420, AT5G23380, LINC4, AT5G07770, ORP3C, SPL12, PP2-A5, TGA6, AT1G15060, AT4G05040, LBD24, SERAT2;2, MEE49, ENODL17, AT4G10170, AT3G43715,
CB5-E, AT1G45230, AT5G51530, AT2G17055, HA3, CLT2, PAE1, AT3G26440, IPT2, GRF11, AT3G32377, AT1G28680, SLK1, CHX16, KDR, AT5G23400, AT4G03460, SNZ, AT4G14610, AT1G54775, AT4G35710, EPS1, WRR4, TAFII15, SAUL1,
AT3G53590, AT3G52170, AT5G46310, AT3G11420, AT5G14700, AT5G09460, AT1G14580, AT4G35720, AT5G20736, AT1G71530, AT3G54040, SKIP2, AT3G56050, AT2G41250, NAC074, MIR845a, KAT2, TK1b, AT2G01023, AT4G01245, UBP16, PP2-B13, TPPD, AT3G28430, AT1G61350,
NVL, AT5G35339, AT3G47160, AT2G32430, DLAH, FBA4, AT3G57350, MYB3, AT1G67340, TBL7, GUT1, FBS2, AT5G34480, SCRL21, TMN7, AT5G32450, NHL3, AT2G34655, AT5G35860, AT1G28310, LCR41, AT5G21378, AT5G24190, AT3G59850, AT1G19060,
AT4G36945, AT5G52810, RLT2, DAW1, AT3G45630, AT3G42780, HB-3, DMR6, ACA2, AT2G13295, LAS, CLPP4, AAP6, AT3G09110, AT1G27100, MLO2, AT2G27660, ILA, AT3G60580, CSLA11, AT5G22608, AT1G68940, AT3G51690, SWEET6, AT1G26680,
AT3G18560, AT4G03820, AT3G13432, AT4G26375, AT4G22470, AT4G04972, AT4G35270, AT5G18940, AT3G29768, AT1G36650, AT4G05497, AT5G55980, AT2G05845, AT2G11390, AT3G49200, RALFL34, AT3G48660, LSF1, CYP706A1, OBP4, ARAD1, COX17, AT3G17340, PRPL35, AT4G28706,
AT1G80400, AT2G14570, RPS14, AT4G31760, AT3G03510, FLS4, HEMG2, AT1G35610, AT2G23840, BCCP2, AT5G13560, AHG2, AT4G18180, EIF3C, AT2G26511, AT3G05550, UCH1, PSI-P, RLP31, PEN2, ACR3, CAM5, AT3G44093, AT4G08555, AT5G62550,
BEE3, ATPMEPCRD, AT5G41800, AT3G10195, AT1G12130, AT2G36550, AT5G37540, SNC4, AT4G27585, AT5G16030, AT5G18500, AT1G28790, AT5G19970, AT5G25451, RKP, AT5G66675, RH1, NAC005, AT2G39540, AT2G30300, AT1G10390, AT1G52950, AT3G59940, GGT1, EFE,
PTF1, AT2G26600, ERF53, UBQ14, AT3G03930, UGT73B2, AT1G01180, AT2G05133, RLP52, AT5G39990, AT4G37550, AT4G14100, MBD7, emb1579, AT3G61390, AT3G48570, DPB, WIH2, ERF1, AT1G13145, AT2G03100, DL1E, AT3G04480, AT1G80831, La2,
AT5G44660, RABA4E, DOF4.3, Rap2.6L, CAX2, AT4G22020, AT5G44150, FHY1, SAUR21, AT1G55604, AT4G15150, AT1G10440, PSBX, RDUF1, AT5G41401, AT2G47120, CRK15, LCR34, AT3G04220, AT5G47435, AT2G23230, AT2G31710, AT3G13700, AT4G09420, SAP,
THA2, AT4G22660, AT1G51720, ABI1, AT4G12370, SSP4b, CID10, AT5G28288, LINC1, AT1G28390, AT3G32375, AT3G20975, AT1G72131, CNGC8, AT2G45040, AT2G47740, AT3G11860, AT3G55470, RPL3B, AT5G65990, ARI7, AT1G05020, AT3G02630, AT5G54350, NAC052,
AT5G20060, AT5G52530, AT1G29952, AT4G38520, MED21, AGP2, CRK28, AT1G78420, MAPKKK6, AT1G30260, AT3G56160, AT3G58610, AT5G38910, AT1G80000, AT3G15700, AT1G04590, AT1G06320, CRLK1, AT5G56747, ACT12, TBL15, AT5G03140, AT1G21200, AT2G36255, AT1G29290,
AT5G53590, AT1G76070, U2.5, AT2G43760, AT3G03920, NAI2, SGB1, MIR827, ddf2, DCP1, CYP89A2, RLP15, AT3G27420, AT3G61770, AT5G45960, AT2G23710, AT1G53420, AT2G17960, bZIP2, AT1G50930, NPSN12, AT1G65483, ABCG40, AT1G28620, NUDT4,
CYCD1;1, AT4G11350, RIN13, AlaAT1, AT1G77730, FRO2, AT5G51795, AT5G47635, AT1G15530, ADA2A, AT5G54300, BAM4, LOB, GAMMA-TIP, EDA40, AT2G21385, AT5G58410, AT3G05160, AT1G51200, MKS1, ABCC13, TAF14, AT3G41761, MOT1, AT1G05550,
AT1G44542, AT5G51470, AT5G46295, APRL5, PP2-A7, AT2G18970, AT5G46520, AT1G60640, NS1, AT3G23605, PDK, AT3G01030, ILL3, AT1G15790, FRA8, AT2G13280, RAN1, AT4G25620, GRP5, AT2G07550, AT2G16905, SEC, AT1G29740, PUM14, AT5G11550,
SIB2, RPS5, AT4G02190, AT3G49610, EIN2, AT2G39640, AT5G08350, LECRKA4.1, AT3G32397, ARI9, FATB, AT3G09030, UBP22, CYP98A3, AT3G26872, AT5G48650, ATP-PRT1, AT1G16770, AT5G66340, WRKY42, CSLA07, AT1G48690, AT4G23000, P5CS1, LSH1,
AT3G33187, AT5G37270, FTSH6, AT4G08240, AT3G58370, GASA1, AGD9, AT1G43810, CRK36, AT2G25735, SDG37, AT1G67820, AT3G25870, VFB2, AT4G25400, FMO GS-OX3, AT2G38823, PAP13, AT3G22937, SLAH3, AT4G26210, TPS1, AT3G08762, ENODL14, AT1G56400,
ZIP10, AT3G14160, CYP96A1, AT1G54445, RGP2, AT4G07744, AT5G27220, AT4G18425, AT4G22620, AT3G19430, AT2G23270, ALMT6, AT5G49665, AT5G41680, AT3G49480, AT1G24530, FAP2, ESL1, AT1G76800, GF14 PHI, VTC5, AT2G34150, GATA5, AT3G03500, RABA6b,
AT5G06260, AT3G44205, SHV3, AT1G50770, CBSX6, EBF1, AT1G15090, AT1G25530, ANK1, AT4G06474, AT1G78940, AT4G35670, VPS28-2, AT4G06641, EXO70A1, AT5G18490, AT2G21480, AT3G52535, AT5G55660, AT2G39040, RHM1, GL3, LUL3, TET13, AT5G44580,
AT1G01471, ILL5, CYP705A24, RGL2, AT3G47800, AT4G30010, AT5G20181, EME1B, AT4G11900, AT1G71490, AT3G12390, HA5, AT4G39580, FIP1, RECQSIM, AT5G60390, AT1G70250, CKX4, AT1G60783, AT1G73130, PCR2, AT5G38212, AT1G26410, AT3G19595, AT3G09735,
AT4G09870, CYCA1;1, AT1G68140, RPL24A, TBL6, AT1G76290, SYN4, AT5G12850, AT1G52670, LAC17, WAKL10, SNG1, AT2G34350, AT5G22530, HDG10, AT1G20300, AT4G16400, ATDUF1, AT1G12890, AT3G62860, SDG2, WRKY46, AT1G21150, AT3G29690, AT2G19150,
AT2G30840, BZIP53, AT2G20835, GSTU8, SAUR9, HCF244, ACA4, AT1G62120, AT4G11810, AT3G17410, AT5G56865, CYP78A5, AT5G19630, AT1G64405, AT1G18660, AT3G01800, AT3G10610, AT1G10385, AT2G21930, RGE1, DFD, AT4G21260, AT2G44040, APRR6, HCF243,
5PTASE11, AT5G34847, AT2G46494, HTA6, PUB29, AT1G03660, ATPMEPCRC, AT5G47700, MIPS3, RFR1, SPP, AT2G20724, AT1G76994, PLP3b, AT4G24840, AT2G01818, ARR11, VAMP723, AT4G32440, AT5G47180, AT5G38195, AT5G39000, AT3G09405, TIF3H1, TINY2,
AT1G70590, AT5G22390, AT1G09390, AT1G69550, OASA1, AT2G33170, AT1G20060, AT3G49645, AT3G16300, AT3G13040, CAMS1, AT3G53490, HB30, AT4G13050, AT2G31740, AT3G62630, SCRL12, BGLU16, AT4G25670, AT5G17100, GA3OX3, AT2G27540, AT5G52370, AT2G24620, AT2G17556,
AT4G11320, AT5G11330, AT3G59300, AT1G47970, AT2G19460, AT4G16146, AT1G05450, IRT3, AT3G07550, AT1G10900, AT5G59662, AT3G57840, OTP80, BBX30, AT3G25014, GSR 1, AT5G46510, PSAD-2, AT1G79870, ZFHD1, AT2G24170, RIC7, AIL6, NPC1, MSL9,
AT5G55180, AT4G35410, XIK, AT1G10490, AT2G15292, MPK2, AT5G14680, PPI2, RABA2D, MMP, AT5G33715, FBH1, RBL7, AT4G29090, AT3G31023, SAP7, AT1G64180, AT5G61120, AT5G39630, SAMC1, RLP13, AT1G63640, PFA-DSP5, AT1G78070, AT1G73630,
RLP48, AT5G35560, AT3G61118, CIPK20, AT1G10740, AT5G02710, CYP5, AT5G10110, AT1G05510, LCR69, CAC2, MYC3, NAC001, AT1G72490, TOM22-I, AT5G66770, AT3G18170, AT3G62850, AT5G67430, ML3, AT5G06125, LBD1, AT3G09750, HAT3, AT5G22930,
AT1G19410, AT3G11250, AT1G73610, 4CL3, AT3G21670, LCR72, AT1G54240, AT5G28180, ASAT1, PSAD-1, AT1G74780, AT2G01480, AT4G30350, AT5G08390, AT1G35170, UXS3, AT5G61890, AGD4, UBP9, AT4G03816, AT3G43770, CSA1, AT1G06810, LHCB3, AT3G18940,
AT5G48510, AT5G66220, HUB2, COR413-PM2, PKR2, AT2G42020, ATB' GAMMA, FBD1, AT5G02180, AT3G45443, FAR4, AT1G52050, AT1G79740, MIR864, APG7, AT3G62580, LOG4, AT5G65180, AT4G09780, 4CL5, AT5G41835, NTRC, AT2G12640, NIT1, AT3G55890,
AT1G32090, AGL94, UBP1, AT3G09830, AT3G05950, AT3G50300, AT5G27470, AT5G19710, TBL25, AT1G11925, AT2G17525, TBL42, RPL27, TRI, ANNAT4, RPA70D, UCC2, ELC, FYPP1, PER4, AT2G33509, AT3G53190, AT4G19530, Hop1, AT2G05914,
AT1G67390, VAMP721, Pol{lambda}, AT4G28840, ZAC, AT4G37700, AT5G35207, IMPA-7, AT2G39710, AK-HSDH I, AT5G28470, AT2G18540, AT1G31720, AT3G17850, AT1G43140, AT2G04650, PKp3, ACO2, AT3G04360, AT1G01260, APS4, TRN1, AT1G32460, AT1G06830, AT5G11027,
PSD3, RPS15, AT4G36680, NRAMP5, AT1G53610, AT2G46455, AT5G34450, AT4G20040, AT2G29780, AT5G35930, IQD19, AT3G49050, AT1G77520, UBA 2, IREG3, ERD2, AT2G43120, AT1G58390, AT1G60410, AT1G43150, LCR24, AT3G45180, AT4G30600, AT5G38393, AT2G03950,
AT5G12930, AT3G29240, AT3G07620, AT4G33985, EIF4B1, AT4G04410, AT1G24159, AT5G24340, SS3, AT5G38340, AT1G74140, AT5G20640, GRP23, AT1G30340, AT4G28080, SNL4, AT1G10190, AT5G02890, AT5G53110, AT5G38344, AT5G59770, ATG8G, SEC5B, AT2G38250, AT5G16800,
VSR2, AT3G29260, PLR1, AT1G12010, GAUT14, TWD1, ERF15, sks3, AT2G47680, AT2G09994, AT5G24760, AT5G22450, AT5G14470, AT5G28690, AT5G19340, ATX2, AT5G41420, RD21B, AT5G67455, FDM4, ABCI8, HWI1, ERF8, AT5G43040, GRP2B,
AT4G16040, AT5G56140, AT1G52200, AT3G60940, AT4G02405, AT3G54210, AT5G45290, ACS9, MAP65-1, EXL4, OBE2, AT3G62260, AT4G02320, AT2G40230, AT3G55710, AT3G12850, AT3G17080, AT3G20260, RALFL22, AT3G50590, AT5G58950, BGLU24, AT1G03210, AT1G65690, MYB39,
FTSZ2-2, sks4, AT1G38065, AT5G23870, AT3G07730, AT1G73160, PSK5, AT1G76640, AT4G14620, GPRI1, AT2G15650, AT4G39970, AT5G13130, AT3G15536, AT5G04120, AT4G01740, BBD1, AT1G19960, GMII, SCRL19, AT5G48020, AT1G50380, GAPCP-2, AT1G61880, AT1G67700,
AT2G25380, CYP71A12, CIP1, WRKY31, AT4G17486, AT1G69160, AT3G48480, AT1G62421, PIRL1, emb1417, AT2G24600, AT4G30060, AT5G14210, AT2G05910, DCL3, AT1G21330, AT2G33793, ALB3, AT3G04700, CYP71A19, AT3G07500, AT2G33430, AT3G59710, AT4G08110, ACBP3,
AT2G17080, IAMT1, AT2G25270, AT5G60615, AT4G38840, AT3G17110, AT3G47670, ATL1F, AT4G16155, TRM21, AT1G55750, TAF15, VCS, AT4G03610, GLR2.1, AT5G09850, AT3G12915, AT5G09430, AT3G51620, AT4G04990, ARF21, UGT72E2, IAA14, PDF2, LTI65,
AT3G29152, TIP3;1, FMA, HXK3, AT5G21080, MYB79, AT5G46530, NAT7, AT3G23900, AT5G14290, ABS2, AT2G19806, SIP3, AT5G52965, AT5G08630, AT4G24265, ARFB1C, AT3G60910, LACS4, AT2G37540, ELIP2, AT2G19390, AT4G31960, AT5G52140, AT4G12790,
AT5G15050, ARF2, AT1G67120, BLH5, AHP4, AT5G49170, PHO1, AT1G51860, AT4G23440, AT3G42180, AT3G26910, AT2G18560, AT5G38690, AT1G48268, AT5G53050, SAR1, AT2G46160, XF1, AT1G48170, AT1G44608, AT1G56050, AT1G22580, TIL1, AT1G30016, PMSR4,
AT3G54100, AT5G65860, ATG2, AT1G29730, URED, AT1G33320, BRX-LIKE3, AT3G47090, AT5G18610, AT1G09910, AT1G47370, AT1G22160, EMB2795, MIR169b, FUT5, AT5G39920, PMEPCRF, AT3G01175, AT1G30020, AT5G10980, AT3G57100, AT5G45690, AT5G06634, EDA6, AT2G39920,
AT1G03820, XTH6, AT2G46380, UCP5, AT2G38000, AT5G59760, TFIIS, MAP1B, ATCSLA09, AT1G16930, G-TMT, AT4G07795, TIL2, UPS3, AT5G06560, ESK1, AT1G69290, LON3, AT3G19615, SDE5, NPC5, RBOHD, AT4G10050, CYP97A3, AT4G15430,
AT5G67390, OASC, SHA1, AT2G19260, AT2G16990, Tic32-IVa, AT3G49370, AT3G45095, ATL4H, AT4G05018, AT4G21920, AT2G22122, AT1G04000, ZW18, AT3G62430, AT1G18290, ABCB11, GLX2-5, PUB39, AT1G55690, AT5G28641, AT1G51970, AT5G44920, PTR3, AT3G15310,
AT1G10820, AT2G23200, NRAMP1, AT1G23910, ABCG34, AT2G21520, LCR27, AT5G58595, AT3G32047, EXO70H1, AT5G48490, IGPD, AT2G38920, MYB52, AT5G28600, AT2G28480, SQE3, LCR25, RK3, AT2G14285, EMB2271, GSTU27, AGL42, AT5G63500, GLP6,
AT2G39430, NAC048, AT1G49350, EDA36, AT4G09690, SGR4, AT5G52552, AT1G02490, SLP3, CHX17, WRKY41, TSBtype2, AT1G62090, AT5G53020, PRP40B, WRKY4, AT4G04293, AT1G67310, AT3G51940, AHP5, AT1G76580, PEPKR2, AT5G35756, AT1G60730, AT2G30680,
VEL1, AT2G03932, WRKY3, AT5G24680, AT1G02410, NAC086, AT5G43910, MIF3, IAA28, ENGase85A, MIR157a, AT5G24220, COW1, AT5G07140, AT1G73325, AIR12, AT2G37990, AT2G16760, ACLA-3, MAMI, ckl12, TES, ETP2, LOX5, GDH3,
AT3G09320, EMB3147, SSP, AT2G17043, AT5G41300, AT2G31810, AT3G57958, AT3G51470, CKX2, PGI1, AT4G23470, PPC1, AT1G74840, AT1G72180, PUX2, ABCG32, AT4G39195, STO, REP, DME, ECT8, AT2G46630, AT5G51800, AT5G27230, AT5G06480,
AT4G32110, AT1G43895, AT4G02370, AT5G24260, AT4G08022, AT2G30150, AT4G13820, GolS1, AT2G25450, HSD2, AT1G73860, AT1G36070, AT4G33760, GIL1, AT4G09750, BGLU40, NSI, AT2G47010, AT1G76600, CCR1, AT1G09520, DUR3, UMAMIT13, AT5G56452, AT1G64583,
DIN9, AT4G19360, AT1G32730, AT5G03110, SD2-5, PGM, AT5G03377, DRB5, AT5G17460, PHB4, PLL2, ERDL6, AT3G19100, AT2G07620, AT3G24460, PI4K GAMMA 4, PAT1, AT3G52748, AT5G63300, CYP704A1, AT2G42460, AT2G36480, AT1G51340, GGH2, AT2G22320,
AT1G23960, AT3G54800, WRKY9, AT4G12130, EXT4, RLP9, AT2G26130, AT1G77330, HAT22, AT5G25102, ACS, AT4G23340, AT1G69050, EMB3114, AT3G44261, AT3G58140, AT5G50840, AT3G48745, MLP328, AT5G53990, AT5G35736, AT1G14455, AT2G34357, SNRK2.3, AT3G07450,
AT1G20405, AT3G12410, MIR169a, AT1G70185, AT1G75710, SUS3, AT1G30580, AT5G03370, AT5G45350, AT2G32000, AT1G75810, AT5G58540, AT1G50510, IQD23, AT5G53930, IAA10, MYB41, CYP71A25, AT5G48770, AT1G13520, ROPGEF5, AT2G06820, AT3G47965, MAPKKK9, AT3G08910,
AT4G30910, AT4G23740, AT1G36700, AT2G15340, FKBP15-2, AT1G69610, AT5G58620, MYB57, MYB116, PARG2, BCA4, GSTU18, AT1G76330, AT2G26690, AT1G01660, AT5G46140, AT3G06610, AT3G43570, ZFP8, AT1G13680, FEI1, ABF2, AT1G53120, AT1G15757, AT2G38152,
AT2G02620, AT1G27200, MIR842, ILR3, FAH1, RHF2A, RUXF, AT5G42960, AT2G25220, HAP6, AT5G25530, KRP6, TCH4, AT5G03610, AT2G34810, AT3G04980, AT3G24513, AT2G37420, AT4G20930, BGAL1, AT4G18205, AT5G63260, EIF4A-2, AT5G65130, NIT3
